Disease: gastric papillary adenocarcinoma
Species: Homo sapiens
Database: Rat Genome Database disease ontology annotations
Description: A papillary adenocarcinoma that is located in the stomach.
Identifier: DOID:5593
Synonyms: papillary adenocarcinoma of stomach
Parent terms: is a papillary adenocarcinoma; is a gastric adenocarcinoma
Evidence codes: IEP expression pattern

Genes annotated directly (2):
- GLI1 (GLI family zinc finger 1): IEP PMID:17259107
- SMO (smoothened, frizzled class receptor): IEP PMID:17259107
